ARGLU1
Homo sapiens, Enrichr library huMAP

Set type: proteins that physically interact with the named protein or belong to its complex
Resource: http://proteincomplexes.org/

Genes (9):
- RBM39 (RNA binding motif protein 39)
- TRA2B (transformer 2 beta homolog)
- LUC7L3 (LUC7 like 3 pre-mRNA splicing factor)
- SNRNP70 (small nuclear ribonucleoprotein U1 subunit 70)
- PRP4K (pre-mRNA processing factor kinase PRP4K)
- THRAP3 (thyroid hormone receptor associated protein 3)
- SRSF6 (serine and arginine rich splicing factor 6)
- SRSF11 (serine and arginine rich splicing factor 11)
- SRRM2 (serine/arginine repetitive matrix 2)
